Organism: Mus musculus
Source: Alliance of Genome Resources disease annotations
Evidence codes: IEA electronic annotation

Associated genes (18):
- Ager (advanced glycosylation end product-specific receptor): marker via orthology, IEA based on Ager (Rno)
- Crhr1 (corticotropin releasing hormone receptor 1): marker via orthology, IEA based on Crhr1 (Rno)
- Eln (elastin): marker via orthology, IEA based on ELN (Hsa)
- H2-D1 (histocompatibility 2, D region locus 1): implicated via orthology, IEA based on HLA-A (Hsa)
- H2-Eb1 (histocompatibility 2, class II antigen E beta): implicated via orthology, IEA based on HLA-DRB1 (Hsa)
- H2-Eb2 (histocompatibility 2, class II antigen E beta2): implicated via orthology, IEA based on HLA-DRB1 (Hsa)
- H2-K1 (histocompatibility 2, K1, K region): implicated via orthology, IEA based on HLA-A (Hsa)
- H2-L (histocompatibility 2, D region locus L): implicated via orthology, IEA based on HLA-A (Hsa)
- H2-Q1 (histocompatibility 2, Q region locus 1): implicated via orthology, IEA based on HLA-A (Hsa)
- H2-Q10 (histocompatibility 2, Q region locus 10): implicated via orthology, IEA based on HLA-A (Hsa)
- H2-Q2 (histocompatibility 2, Q region locus 2): implicated via orthology, IEA based on HLA-A (Hsa)
- H2-Q4 (histocompatibility 2, Q region locus 4): implicated via orthology, IEA based on HLA-A (Hsa)
- H2-Q6 (histocompatibility 2, Q region locus 6): implicated via orthology, IEA based on HLA-A (Hsa)
- H2-Q7 (histocompatibility 2, Q region locus 7): implicated via orthology, IEA based on HLA-A (Hsa)
- H2-Q8 (histocompatibility 2, Q region locus 8): implicated via orthology, IEA based on HLA-A (Hsa)
- H2-T23 (histocompatibility 2, T region locus 23): implicated via orthology, IEA based on HLA-A (Hsa)
- Ucn (urocortin): implicated via orthology, IEA based on Ucn (Rno)
- Vcam1 (vascular cell adhesion molecule 1): marker via orthology, IEA based on VCAM1 (Hsa), Vcam1 (Rno)

Disease: thromboangiitis obliterans
A non-atherosclerotic, inflammatory thrombotic disease that commonly involves small and medium-sized arteries or veins in the extremities. It is characterized by occlusive THROMBOSIS and FIBROSIS in the vascular wall leading to digital and limb ISCHEMIA and ulcerations. Thromboangiitis obliterans is highly associated with tobacco smoking.
Identifier: DOID:12918
Synonyms: Buerger's disease; Buerger disease; presenile gangrene; thromboangitis obliterans
Parent terms: is a peripheral vascular disease; is a vasculitis; is a Arterial Occlusive Diseases
